Organism: Homo sapiens
Source: Harmonizome dataset COSMIC Cell Line Gene CNV Profiles
Set type: cell line
Association: gene-cell line associations by copy number variation of gene across cell lines
Measurement: copy number variation by microarray

High copy number (185):
CSNK2A3, GALNT18, JMJD1C-AS1, MRLN, RTKN2, CCDC6, TMEM26, MIR548AV, NRBF2, LINC01553, ARID5B, SLC16A9, JMJD1C, RHOBTB1, MIR1296, CABCOCO1, CDK1, ADO, ZNF365, EGR2, MIR548M, ANK3, SEMA3C, GNAI1, TMEM243,
GNAT3, TP53TG1, CD36, SEMA3E, HGF, DMTF1, SEMA3A, LOC101409256, TEX47, STEAP1, STEAP2, DPY19L2P4, GTPBP10, CLDN12, ELAPOR2, PCLO, ABCB4, ZNF804B, CROT, ZNF781, DBF4, SLC25A40, RUNDC3B, ABCB1, GRM3,
ASNS, SRI, MGC72080, STEAP4, CACNA2D1, CDK14, OCM2, AKAP9, ADAM22, SAMD9L, SAMD9, FZD1, ERVW-1, LOC100506136, SNORA67, GNG11, GATAD1, LRRD1, SEM1, MGC16142, TFPI2, BET1, HEPACAM2, PEX1, CYP51A1,
KRIT1, ANKIB1, RBM48, DLX6-AS1, COL1A2, TAC1, SLC25A13, GRHL2, PDK4, PON1, PON3, PON2, ASB4, FAM133B, CASD1, SDHAF3, DYNC1I1, MIR4652, DLX5, DLX6, GNGT1, SGCE, VPS50, PEG10, LRP12,
DCSTAMP, DPYS, CALCR, CDK6, MIR489, MIR653, POM121L12, PPP1R9A, SYBU, ENY2, RIMS2, NUDCD1, PKHD1L1, EBAG9, ANGPT1, KCNV1, ZFPM2, ABRA, HPVC1, OXR1, VSTM2A, SHANK2-AS3, MIR3664, LANCL2, SEC61G,
EGFR-AS1, EGFR, SACK1A, ZHX2, DERL1, SACK1A-AS1, C8orf76, MIR4663, KLHL38, FBXO32, HAS2-AS1, HAS2, ATAD2, NTAQ1, ZHX1, ANXA13, FAM91A1, FER1L6-AS1, SQLE, FER1L6, WASHC5, PPFIA1, NSMCE2, CTTN, TRIB1,
CCDC26, LINC00861, LRATD2, MIR3924, PCDH15, ANXA2P3, REEP3, ZWINT, PCAT1, SEMA3D, WDR87, ZNF607, SIPA1L3, LOC100631378, ZNF573, LOC644554, MIR1206, MIR1208, MIR1205, MIR1207, MIR591, LINC02912, CCAT1, POU5F1B, SHANK2-AS1,
BCAT1, LINC02909, IRAG2, DNAI7, ETFRF1, KRAS, SHANK2, SNORD112, MIR1204, PVT1

Low copy number (336):
AMIGO3, MST1R, PTH1R, KIF9-AS1, QARS, CDC25A, AGPAT3, CELSR3, NDUFAF3, SLC26A6, IMPDH2, SLC19A1, LETM1, KRTAP10-9, CSTB, MIR943, MCM3AP-AS1, NELFA, POFUT2, COL18A1-AS1, SLX9, CAMP, SPATC1L, QRICH1, TRPM2,
PRSS50, LSS, CSPG5, COL7A1, UQCRC1, ARIH2, C21orf58, ATP5ME, MIR425, CCDC51, MIR711, SCARNA22, PDE6B, KRTAP10-4, KRTAP10-5, KRTAP10-8, MST1, SSR4P1, FAM53A, CAMKV, MAEA, TSPEAR-AS2, KRTAP10-12, FTCD, BSN,
FGFR3, MIR4443, PLXNB1, KLHDC8B, UCN2, LOC100130872, AIRE, CPLX1, RSPH1, MIR191, TMEM129, UBA7, SHISA5, PCGF3, TMEM89, IHO1, LINC00163, PICSAR, TACC3, ITGB2-AS1, LOC642852, SLBP, SCAP, TSPEAR, DGKQ,
PRSS45P, KRTAP12-4, KRTAP12-2, KRTAP12-3, KRTAP12-1, SETD2, PFKFB4, PRSS42P, MIR4271, LOC100129917, CRYAA, MYL3, MYL5, TMEM175, GMPPB, NME6, NBEAL2, TREX1, P4HTM, ARIH2OS, RHOA, CFAP410, LOC284837, IP6K1, IP6K2,
BSN-DT, PWP2, TRAIP, MCM3AP, LAMB2P1, YBEY, ATRIP, USP19, MIR1226, TCTA, SLC37A1, ITGB2, NDUFV3, AMT, NRADDP, SLC49A3, RRP1, LRRC3, NSD2, C3orf62, KRTAP10-1, ELP6, LAMB2, PCNT, NCKIPSD,
CCDC71, NICN1, DAG1, USP4, LOC100129027, COL18A1-AS2, LINC01547, KRTAP10-2, KRTAP10-3, KRTAP10-6, KRTAP10-7, APEH, KLHL18, MIR4793, PDXK, SUMO3, INKA1, KRTAP10-11, WDR6, CDHR4, MIR5193, SPINK8, CTBP1, FBXW12, PFKL,
DIP2A-IT1, WDR4, PDE9A, CCDC12, KRTAP10-10, ZNF589, TMA7, PTTG1IP, PKNOX1, TRAPPC10, DNMT3L, U2AF1, KIF9, ICOSLG, CRIPAK, DALRD3, COL6A2, RNF123, MON1A, GATD3, PTPN23, ADARB1, COL6A1, UVSSA, CBS,
GPX1, LRRC3-DT, UBE2G2, MAP4, DIP2A, S100B, SH3BP2, KIAA0232, SIK1, CTDP1, HSBP1L1, HAUS3, TFF1, TMPRSS3, MIR4800, LOC100129931, TBC1D14, GAK, LINC00319, CFAP184, NICOL1, ASPNAT, TFF2, TNIP2, ADD1,
KCNG2, FAM193A, NFATC1, NOP14, ZFYVE28, GRPEL1, LINC00313, PRKAR2A, SLC75A1, POLN, UBASH3A, SLC25A20, TADA2B, DHX30, GRK4, SLC66A2, MXD4, TXNL4A, NOP14-AS1, PRMT2, SMARCC1, RNF4, FLJ36777, IFRD2, GNAI2,
HYAL3, SEMA3F, RBFA, HYAL1, FAM3B, SALL3, SEMA3B, SLC38A3, GNAT1, LSMEM2, RBFADN, RBM6, TFF3, RBM5, NAA80, MX2, ATP9B, ZMYND10, RIPK4, UMODL1-AS1, ABCG1, PARD6G-AS1, TMPRSS2, ZNF295-AS1, ZBTB21,
ADNP2, TMEM115, C2CD2, CACNA2D2, HYAL2, LINC00479, PARD6G, NPRL2, PRDM15, RASSF1, CYB561D2, TUSC2, LINC00112, LINC00111, UMODL1, MX1, LRRC37A4P, R3HDM2, ATF7IP, LRP1, LOC100506585, STAT6, NAB2, NXPH4, LOC285889,
MIR1228, SHH, LINC00244, STAC3, SHMT2, THSD4, COXFA4L2, PCBP3, IDUA, RRP1B, TMED11P, SPON2, FGFRL1, SLC26A1, RNF212, COL18A1, ASIC3, MIR671, ABCB8, ATG9B, SLC4A2, KCNH2, ASB10, TMUB1, NOS3,
GALNTL5, FASTK, CDK5, SMARCD3, AGAP3, GBX1, ABCF2, GALNT11, CHPF2, WDR86, VIPR2, PRKAG2-AS1, INSIG1, DNAJB6, CRYGN, NCAPG2, PRKAG2, LINC00689, ESYT2, PTPRN2, NUB1, MIR153-2, RHEB, DYNC2I1, MIR3907,
EN2, CNPY1, RBM33, WDR86-AS1, MIR5707, MIR595, HSF2BP, BACE2, LRRC37A3, ARL17A, CES1P1

Gene list: PCI-15A
cell line derived from -666 (Catalogue of Somatic Mutations In Cancer)
